Organism: Caenorhabditis elegans
Source: WormBase anatomy annotations

Genes expressed here (4):
- fbxl-4 (F-box domain-containing protein): WBPaper00005281
- mls-1 (T-box transcription factor mls-1): WBPaper00005080
- nud-2 (Protein nud-2): uncertain, WBPaper00005281
- unc-53 (Adapter protein unc-53;Calponin-homology (CH) domain-containing protein): WBPaper00005353

Structure: vm2
Vulval muscle 2
Identifier: WBbt:0004851
Parent terms: is a vulval muscle, type 2
